Organism: Nakaseomyces glabratus CBS 138
Source: Gene Ontology annotations
Aspect: biological process
Evidence codes: IEA electronic annotation

Genes annotated directly (1):
- CAGL0H07975g: acts upstream of or within, IEA

GO term: tRNA folding
The process of assisting in the folding of tRNAs into the correct tertiary structure.
Identifier: GO:0061818
Parent terms: is a RNA folding
